LRRC42 (Homo sapiens): relations recorded in curated interaction databases

LRRC42 interacts with AMBRA1 (BioGRID) [PMID 26186194]; APP (BioGRID) [PMID 21832049]; CUL3 (IntAct/BioGRID) [PMID 21145461, 28514442, 33961781]; DCAF15 (BioGRID) [PMID 31452512]; ELOB (BioGRID) [PMID 31253590]; ENO1 (BioGRID) [PMID 22658674]; KAT5 (IntAct/BioGRID) [PMID 26186194, 28514442, 33961781]; MOV10 (BioGRID) [PMID 22658674]; NARS1 (BioGRID) [PMID 22939629]; NEK4 (IntAct/BioGRID) [PMID 25798074]; NLRP12 (IntAct) [PMID 32226298]; NXF1 (BioGRID) [PMID 22658674]; PLXDC2 (IntAct/BioGRID) [PMID 26186194, 28514442, 33961781]; RPS27A (BioGRID) [PMID 33961781]; SHMT2 (BioGRID) [PMID 22658674]; SUGT1 (IntAct/BioGRID) [PMID 26186194, 28514442, 33961781]; VDAC2 (IntAct/BioGRID) [PMID 30021884]; ZC3H14 (BioGRID) [PMID 22939629].